Organism: Xenopus tropicalis
Source: Gene Ontology annotations
Aspect: cellular component
Evidence codes: IBA biological aspect of ancestor

Genes annotated directly (2):
- racgap1 (Rac GTPase activating protein 1): part of, IBA
- racgap1.2 (Rac GTPase activating protein 1 gene2): part of, IBA

GO term: centralspindlin complex
A heterotetrameric protein complex playing a key role in the formation of the central spindle in mitosis. Made up of two molecules each of a mitotic kinesin (ZEN-4 in Caenorhabditis elegans or MKLP1 in mammals) and of two molecules each of a GTPase activating protein (GAP) factor (CYK-4 in Caenorhabditis elegans or MgcRacGAP in mammals).
Identifier: GO:0097149
Parent terms: is a intracellular protein-containing complex; part of mitotic spindle
